GO term: skeletal muscle acetylcholine-gated channel clustering
Species: Mus musculus
Database: Gene Ontology annotations
Description: The accumulation of acetylcholine-gated cation channels in a narrow, central region of muscle fibers, in apposition to nerve terminals.
Identifier: GO:0071340
Synonyms: skeletal muscle AChR clustering; skeletal muscle nicotinic acetylcholine receptor clustering
Parent terms: is a receptor clustering; part of postsynaptic membrane organization; part of neuromuscular junction development
Aspect: biological process
Evidence codes: IDA direct assay; IMP mutant phenotype; ISO sequence orthology

Genes annotated directly (9):
- Agrn (agrin): involved in, ISO
- Colq (collagen like tail subunit of asymmetric acetylcholinesterase): acts upstream of or within, IDA PMID:20053883; IMP PMID:20053883
- Dnaja3 (DnaJ heat shock protein family (Hsp40) member A3): involved in, IMP PMID:19038220
- Dvl1 (dishevelled segment polarity protein 1): acts upstream of or within, IMP (occurs in cell of skeletal muscle; occurs in diaphragm) PMID:19020093
- Etv5 (ets variant 5): acts upstream of or within, IMP (occurs in cell of skeletal muscle; occurs in diaphragm) PMID:17785180
- Lrp4 (low density lipoprotein receptor-related protein 4): involved in, IMP PMID:22038977; IMP PMID:22854782
- Musk (muscle, skeletal, receptor tyrosine kinase): involved in, IMP PMID:11323662
- Rapsn (receptor-associated protein of the synapse): involved in, IDA PMID:18420419
- Rer1 (retention in endoplasmic reticulum sorting receptor 1): acts upstream of or within, IMP PMID:21187406
